chemical compound accumulation: decreased ((1->6)-beta-D-glucan)
Saccharomyces cerevisiae S288C, Saccharomyces Genome Database phenotype annotations

Parent terms: is a chemical compound accumulation: decreased

Genes whose perturbation gives this phenotype (10):
- EXG1 (glucan 1,3-beta-glucosidase): overexpression, classical genetics, decreased accumulation in the cell wall PMID:7565587
- FKS1 (1,3-beta-D-glucan synthase): null, classical genetics, markedly reduced β-(1,6)-glucan levels PMID:42233670
- KEG1 (Keg1p): conditional, classical genetics, permissive temperature (25°C), alkali-insoluble cell wall (1->6)-beta-D-glucan content is 8.4 ± 1.6 μg/ml culture, about half that  PMID:17893149
- KRE1 (Kre1p): null, classical genetics, 50% reduction in cell wall (1->6)-beta-D-glucan PMID:8462845
- KRE6 (beta-glucan synthesis-associated protein KRE6): null, classical genetics, alkali-insoluble cell wall (1->6)-beta-D-glucan content is 8.6 ± 1.6 μg/ml culture, about half that  PMID:17893149
- KRE9 (Kre9p): unspecified, classical genetics, 60% reduction in cell wall (1->6)-beta-D-glucan PMID:8462845
- PBS2 (mitogen-activated protein kinase kinase PBS2): overexpression, classical genetics, decreased accumulation in the cell wall PMID:7565587
- PTC1 (type 2C protein phosphatase PTC1): null, classical genetics, decreased accumulation in the cell wall PMID:7565587
- RHO1 (Rho family GTPase RHO1): conditional, classical genetics, markedly reduced β-(1,6)-glucan levels PMID:42233670
- TRS65 (Trs65p): null, classical genetics, 50% reduction in cell wall (1->6)-beta-D-glucan; glucan polymer is smaller than that observed in wil PMID:8462845; unspecified, classical genetics, 50% reduction in cell wall (1->6)-beta-D-glucan PMID:8462845
